VB1
Caenorhabditis elegans, WormBase anatomy annotations

Ventral cord motor neuron, innervates ventral body muscles, also interneuron in ring

Identifier: WBbt:0004643
Parent terms: is a VB neuron; is a retrovesicular ganglion neuron; is a nerve ring neuron

Genes expressed here (14):
- acr-2 (Acetylcholine receptor subunit beta-type acr-2): WBPaper00060815 | enriched, WBPaper00061651; WBPaper00065841
- pag-3 (Zinc finger protein GFI1 homolog pag-3): WBPaper00002800; WBPaper00005229
- exc-7 (RRM domain-containing protein): WBPaper00058767 | enriched, WBPaper00061651
- acr-5 (Acetylcholine receptor subunit alpha-type acr-5): WBPaper00060815
- del-1 (Amiloride-sensitive sodium channel subunit alpha;Degenerin del-1): WBPaper00003757; WBPaper00051453 | enriched, WBPaper00065841
- lin-41 (Protein lin-41): WBPaper00061922
- cho-1 (High-affinity choline transporter 1): WBPaper00049020 | enriched, WBPaper00065841
- dbl-1 (Protein dbl-1): WBPaper00003401 | enriched, WBPaper00065841; WBPaper00066550
- flp-3 (TPLGTMRF-amide): WBPaper00060815
- ace-2 (Carboxylic ester hydrolase): WBPaper00049020
- mab-5 (Homeobox protein mab-5): WBPaper00060123 | enriched, WBPaper00065841
- ceh-12 (Homeobox domain-containing protein;Homeobox protein ceh-12): WBPaper00029115; WBPaper00060123 | enriched, WBPaper00061651; WBPaper00065841
- unc-62 (Homeobox protein unc-62): WBPaper00060123 | enriched, WBPaper00061651; WBPaper00065841; WBPaper00066550
- unc-17 (Vesicular acetylcholine transporter unc-17): WBPaper00049020 | enriched, WBPaper00061651; WBPaper00065841

Genes expressed here: WBPaper00060123 (19):
- ceh-100 (Homeobox domain-containing protein)
- ceh-18 (Homeobox protein ceh-18;POU domain protein)
- ceh-20 (Homeobox protein ceh-20)
- ceh-21 (Homeobox protein ceh-21)
- ceh-30 (Homeobox protein ceh-30)
- ceh-38 (Homeobox protein ceh-38;One cut domain family member)
- ceh-39 (Homeobox protein ceh-39)
- ceh-41 (Homeobox domain-containing protein)
- ceh-44 (Homeobox protein cut-like ceh-44)
- ceh-48 (One cut domain family member)
- ceh-58 (Homeobox domain-containing protein)
- ceh-74 (Homeobox domain-containing protein)
- ceh-82 (Homeobox domain-containing protein)
- ceh-88 (Homeobox domain-containing protein)
- ceh-89 (Homeodomain-only protein)
- cog-1 (Homeobox domain-containing protein)
- nsy-7 (Transcription factor nsy-7)
- vab-3 (Paired box protein 6 homolog)
- zfh-2 (Zinc Finger and Homeobox;Zinc finger homeobox protein 4;Zinc finger protein)

Genes expressed here: enriched, WBPaper00061651; WBPaper00066550 (111):
act-2, AH9.6, aip-1, baf-1, C01A2.4, C13F10.1, C25A6.1, C30E1.9, C34F6.10, C46C11.3, C49G7.10, cdka-1, chdp-1, cka-2, clip-1, cpna-5, crt-1, cutl-15, dlk-1, dnj-1, dpsm-1, drap-1, E02A10.3, eef-1A.2, endu-1,
enpl-1, F07H5.3, F07H5.5, F17C11.11, F36G3.3, F37D6.3, F41B4.3, F55C10.5, fbxa-37, fis-2, frm-10, frm-8, ftt-2, glb-29, gst-7, his-41, his-71, his-72, hsp-1, hsp-3, hsp-4, hxk-1, ilys-4, K09D9.1, K09F6.13,
klp-4, ldh-1, let-607, lgg-1, lin-10, linc-7, lron-9, mbf-1, mdt-26, mrp-2, mvk-1, nap-1, nep-26, nhr-11, nipi-3, nlp-1, nlp-45, npr-25, nra-1, nssp-22, nssp-60, nssp-7, nssp-77, par-5, pdi-2,
pdi-3, pdi-6, pfn-1, rab-1, rab-11.1, ran-1, rgef-1, ric-4, rmd-2, rop-1, rplp-0, skr-1, skr-3, soem-1, sptf-1, sqst-1, T02E9.5, T26C5.4, T28D9.1, tent-5, tfg-1, tli-1, tos-1, tppp-1, ubc-25,
vhp-1, vps-60, xbp-1, Y17G9B.8, Y53F4B.14, Y71H2B.4, Y73B6BL.27, ZC443.4, zip-2, ZK154.6, ZK287.1

Genes expressed here: enriched, WBPaper00061651 (177):
C37C3.2, cap-2, DH11.5, F38B6.17, C53C7.5, pccb-1, ari-1.1, R74.8, ZK1055.7, F45E1.1, spc-1, F14F9.4, hsp-16.41, F55C12.4, stc-1, tif-1A, sym-2, ssb-1, W02C12.2, pygl-1, T01C1.4, pgp-6, olrn-1, snt-1, eat-6,
T04C9.1, unc-116, hmg-1.1, rpl-19, pars-1, ttll-12, rab-19, lin-15B, hil-3, F20D1.3, mfsd-6, vms-1, unc-44, F35A5.8, F37C4.5, rps-27, dhs-17, xbx-6, Y45G5AM.3, C18F10.7, K06H7.7, txt-13, F43C1.7, hsp-16.11, snb-1,
cey-1, F58F9.1, C49G7.12, Y54G2A.18, C05C12.6, R107.5, lin-15A, oaz-1, B0303.7, F38B6.2, pab-2, snap-1, istr-1, ccb-1, Y58A7A.5, M04F3.4, F26H9.5, tac-1, nrx-1, Y61A9LA.1, cup-2, W05H12.1, frm-1, B0457.6, pgk-1,
Y43F8B.2, spg-20, ipgm-1, unc-76, Y54E10BL.3, slfl-5, C24A3.2, scp-1, mtq-2, cblc-1, pbs-2, pcca-1, cdd-2, C33A12.3, nrsn-1, vps-37, aldo-1, cebp-1, Y70G10A.4, Y55B1BR.6, his-35, zipt-7.1, aqp-7, abcf-1, snrp-27,
lec-3, snx-27, sars-1, pan-1, C25H3.1, allo-1, MTCE.7, mdh-1, tba-1, dad-1, fat-1, R02F2.1, dars-1, itsn-1, rilp-1, unc-69, hsp-16.2, nfx-1, eif-6, cyn-3, tpi-1, unc-16, ZK470.2, pde-12, ubql-1,
nxnr-1, clp-4, kpc-1, tbb-2, grp-1, arrd-17, hsp-90, uba-1, C35B1.2, vps-32.1, cpx-1, crn-2, anc-1, T24H10.4, ND6, F53C3.4, azin-1, F58B3.6, F39H2.3, lep-5, znf-598, gpr-158, unc-80, klc-2, hsp-110,
his-24, mec-12, pck-1, ubq-1, unc-1, dap-1, unc-13, hil-2, gpc-2, tba-2, rab-3, enol-1, dnj-13, haf-2, let-70, pitr-1, R06C1.6, gpd-2, F43C9.2, C17H12.10, ida-1, F40A3.4, cmd-1, cgp-1, pfk-1.1,
unc-108, F53C3.6

Genes expressed here: enriched, WBPaper00061651; WBPaper00065841 (52):
- vnut-1 (Major facilitator superfamily (MFS) profile domain-containing protein)
- cle-1 (Collagen alpha-1(XVIII) chain;Endostatin domain-containing protein;Fibronectin type-III domain-containing protein)
- F47D12.3 (BTB/POZ domain-containing protein)
- tsp-7 (Tetraspanin)
- nanp-1 (Phosphoglycolate phosphatase)
- nlp-58 (Neuropeptide-Like Protein)
- nlp-15 (Neuropeptide-Like Protein)
- ZC155.2 (Histone H2A/H2B/H3 domain-containing protein)
- twk-46 (Two pore potassium channel protein sup-9)
- VM106R.1 (BTB domain-containing protein)
- twk-49 (Potassium channel domain-containing protein)
- asic-1 (Degenerin-like protein asic-1)
- hsp-70 (Heat shock protein 70)
- nssp-12 (Neuropeptide-Like Protein)
- twk-43 (Potassium channel domain-containing protein)
- F22B5.4 (Mitochondrial cytochrome c oxidase subunit VIa)
- zig-8 (Zwei Ig domain protein zig-8)
- flp-18 (SVPGVLRF-amide 3)
- twk-48 (Potassium channel domain-containing protein)
- mihp-1 (MIP-1-5)
- ZK622.5 (Cadherin domain-containing protein)
- gem-4 (Nicotinic receptor-associated protein 1)
- K07C11.7 (Calcineurin-like phosphoesterase domain-containing protein;UPF0046 protein K07C11.7)
- C13A2.12 (Trichohyalin)
- hex-1 (Beta-hexosaminidase A)
- blos-2 (Biogenesis of lysosome-related organelles complex 1 subunit 2)
- nlp-21 (Neuropeptide-Like Protein)
- mec-1 (BPTI/Kunitz inhibitor domain-containing protein;CRE-MEC-1 protein;Papilin)
- F52A8.3 (uncharacterized protein)
- unc-41 (Putative stoned B-like protein)
- acly-1 (putative ATP-citrate synthase)
- F54E4.4 (ShKT domain-containing protein)
- zyx-1 (Zyxin)
- oig-5 (Ig-like domain-containing protein)
- jnk-1 (Stress-activated protein kinase jnk-1)
- dmsr-2 (G-protein coupled receptors family 1 profile domain-containing protein)
- bnc-1 (Basonuclin zinc finger protein homolog)
- nlp-71 (Neuropeptide-Like Protein)
- nep-21 (Neprilysin-2;Neprilysin-21)
- F14B4.1 (EGF-like domain-containing protein)
- F08D12.12 (RING-type domain-containing protein)
- nssp-78 (Accessory protein 7b;Zf-C5HC2 domain-containing protein)
- lgc-31 (Neur_chan_memb domain-containing protein;Neurotransmitter-gated ion-channel transmembrane domain-containing protein)
- Y53F4B.51 (uncharacterized protein)
- flp-11 (SPLDEEDFAPESPLQ-amide)
- flp-9 (KPSFVRF-amide 2)
- twk-30 (Fibronectin type-III domain-containing protein)
- T28D6.5 (CUB domain-containing protein)
- nlp-9 (Neuropeptide-Like Protein)
- madd-4 (Protein madd-4)
- gar-2 (G-protein coupled receptors family 1 profile domain-containing protein;Muscarinic acetylcholine receptor gar-2)
- C01C4.3 (Protein kinase domain-containing protein;Putative serine/threonine-protein kinase C01C4.3)

Genes expressed here: enriched, WBPaper00061651; WBPaper00065841; WBPaper00066550 (14):
K09F6.15, col-130, twk-29, Y119C1B.3, F08G5.3, K09F6.10, Y37F4.1, unc-49, glb-22, T19C3.3, nssp-21, K09F6.9, unc-52, sod-4

Genes expressed here: enriched, WBPaper00065841 (167):
acc-4, acox-1.5, acr-14, acr-19, acr-24, acs-2, acs-24, agr-1, arrd-26, arrd-6, asp-9, B0563.18, bar-1, C15F1.2, C18B2.2, C24H12.2, C26D10.6, C26G2.2, C44H4.6, C45G9.15, C45G9.8, C47E8.3, C54G7.1, ccb-2, cdh-1,
ceh-13, cest-19, cha-1, ckr-1, ckr-2, cpd-2, cpg-7, cut-3, cutl-19, cutl-23, cyts-1, dop-3, dop-5, F02A9.1, F08F3.1, F08G5.19, F10C2.3, F11C1.4, F21D12.3, F21D5.9, F22F1.2, F23C8.13, F29B9.12, F33D11.16, F43G6.4,
F55C5.6, F59A6.2, F59A7.14, fbxb-67, fbxb-69, flp-16, flp-32, frpr-19, frpr-5, gab-1, glb-18, glb-7, gnrr-1, gnrr-4, gopc-1, gpdh-1, gtnt-3, H14E04.2, H43I07.4, hecw-1, hhat-1, hlh-32, hot-2, hot-6, hot-8,
hpo-30, iglr-1, K01A11.1, K01A11.8, K03H6.5, K08D9.4, K09E4.4, kvs-1, lact-5, lgc-35, lgc-36, lgc-37, lgc-38, lgc-4, lin-2, lin-39, linc-136, linc-35, lron-5, M03E7.1, marc-5, mctp-1, mec-9, mgl-3, mig-1,
mom-5, ncam-1, ndnf-1, nlp-13, nlp-14, nlp-59, npr-37, npr-43, npr-5, nssp-11, nssp-20, pqn-52, pry-1, R07D5.2, R10E11.5, rabr-4, rfl-1, rgs-4, rhgf-1, rrc-1, rsa-2, selt-1.2, sfrp-1, smd-1, sto-6,
syg-2, T05C1.2, T08G5.13, T10C6.16, T10C6.7, T13H5.1, T23G4.2, T25B9.3, tag-180, tag-89, talp-3, tlp-1, tmc-1, trhr-1, trp-1, ttr-52, twk-13, twk-2, twk-35, twk-39, twk-40, twk-7, ugt-65, unc-3, unc-4,
unc-6, unc-75, unc-77, vab-23, vab-7, Y105E8A.1, Y18H1A.18, Y32F6A.4, Y46D2A.1, Y46D2A.6, Y53F4B.12, Y72A10A.1, Y73E7A.3, Y76B12C.9, Y92H12BL.4, ZK1067.4, ztf-26

Genes expressed here: enriched, WBPaper00065841; WBPaper00066550 (10):
- acs-20 (long-chain-fatty-acid--CoA ligase)
- F16C3.1 (G-protein coupled receptors family 1 profile domain-containing protein)
- F46A8.11 (DUF7154 domain-containing protein)
- F53F8.6 (uncharacterized protein)
- glb-30 (Globin domain-containing protein)
- K09F6.6 (SET domain-containing protein)
- pkg-2 (Protein kinase domain-containing protein;cGMP-dependent protein kinase)
- zag-1 (Zinc finger E-box-binding homeobox protein zag-1)
- ZK54.3 (MFS transporter)
- ZK673.11 (Protein aurora borealis)

Genes expressed here: enriched, WBPaper00066550 (173):
stam-1, rpl-12, M03B6.1, F39B3.7, act-1, C14B1.3, F31E9.11, ZC247.1, cfh-1, tceb-3, nhr-71, W01B11.6, vab-19, pygo-1, F08G12.5, glb-4, fbxa-24, glrx-10, F42A9.9, F26D11.12, shw-1, try-6, ZK742.6, asb-2, F41G4.8,
dop-2, rnp-7, F28E10.1, guk-1, rga-6, mel-28, drn-1, ZK637.14, har-1, atp-1, R07G3.8, F09E5.7, srsy-2, nhr-41, npr-34, ant-1.1, Y106G6D.8, Y41D4B.24, bgal-1, ZK154.5, hpo-18, cyc-2.1, tag-196, C39F7.1, cua-1,
asg-2, atp-5, R31.2, Y82E9BR.3, asd-1, atp-3, ptl-1, atf-4, M03A8.3, C50F4.6, ncx-1, T27E9.2, glr-5, F39H12.3, Y62E10A.13, dpy-30, T06F4.1, T24F1.4, pde-1, sup-36, K09E9.1, his-37, F21C10.3, eri-1, gst-11,
sol-1, mec-15, T01G1.2, C07D10.1, rab-14, paf-2, spe-48, ser-2, lge-1, bath-44, F46H5.3, mob-3, Y41E3.7, nlp-52, K09F6.5, Y34D9A.8, hsp-25, Y53F4B.45, eef-2, ags-3, C44C1.1, ncs-7, R01H2.7, ahcy-1, ZK632.9,
gpx-1, npr-7, lin-18, lmd-3, pugs-6, gpcp-2, R04F11.2, F13D12.10, imp-2, C05A9.2, rcan-1, kgb-1, frpr-18, sad-1, nssp-16, W04C9.8, lurp-1, gmpr-1, dyci-1, R13D11.4, F58A3.4, rund-1, ndk-1, rpl-13, F18H3.4,
ZK353.10, oig-1, cpi-2, npr-39, hlh-13, sem-5, noca-1, frpr-7, sup-12, stn-1, C23F12.9, sto-4, eef-1B.1, rpl-14, C04C11.1, T19A6.1, srp-2, F45D3.2, Y39G10AR.32, nlg-1, atic-1, rps-20, F35B3.7, H10D18.5, F43G6.8,
pkc-2, bigr-1, mnr-1, kxd-1, fbxl-5, rnp-9, hex-5, C35E7.11, eef-1G, ras-1, ndub-3, lgc-33, nssp-53, T28B11.1, exc-9, abts-3, lec-1, atp-2, tbc-18, K02E2.6, ykt-6, fkb-3, R53.4
